# collagen metabolic process (GO:0032963)

Organism: Rattus norvegicus
Source: miEAA, GO Annotations indirect mature

microRNAs (2):
rno-miR-433-3p, rno-miR-206-3p
